# polyadenylation-dependent ncRNA catabolic process

Organism: Gallus gallus
Source: Gene Ontology annotations
Aspect: biological process
Evidence codes: IBA biological aspect of ancestor

The chemical reactions and pathways resulting in the breakdown of a noncoding RNA (ncRNA) molecule, initiated by the enzymatic addition of a sequence of adenylyl residues (polyadenylation) at the 3' end the target ncRNA.

Genes annotated directly (2):
- PAPD7 (poly(A) RNA polymerase D7, non-canonical): involved in, IBA
- PAPD5 (poly(A) RNA polymerase D5, non-canonical): involved in, IBA

Identifier: GO:0043634
Parent terms: is a polyadenylation-dependent RNA catabolic process
